# negative regulation of dopamine uptake involved in synaptic transmission

Organism: Homo sapiens
Source: Gene Ontology annotations
Aspect: biological process
Evidence codes: IDA direct assay

Any process that stops, prevents, or reduces the frequency, rate or extent of the directed movement of dopamine into a presynaptic neuron or glial cell.

Genes annotated directly (1):
- SNCA (synuclein alpha): involved in, IDA PMID:12958153

Identifier: GO:0051585
Synonyms: down regulation of dopamine uptake involved in synaptic transmission; down-regulation of dopamine uptake involved in synaptic transmission; downregulation of dopamine uptake involved in synaptic transmission; negative regulation of dopamine import involved in synaptic transmission
Parent terms: is a negative regulation of neurotransmitter uptake; is a regulation of dopamine uptake involved in synaptic transmission
Regulates: negatively regulates dopamine uptake involved in synaptic transmission
